Organism: Homo sapiens
Source: Harmonizome dataset Pathway Commons Protein-Protein Interactions
Set type: interacting protein
Association: protein-protein associations from low-throughput or high-throughput protein-protein interaction data
Measurement: association by data aggregation

Genes (80):
- ABHD16A (abhydrolase domain containing 16A, phospholipase)
- ACER3 (alkaline ceramidase 3)
- ACO2 (aconitase 2)
- ACTG1 (actin gamma 1)
- ACTG2 (actin gamma 2, smooth muscle)
- AGR2 (anterior gradient 2, protein disulphide isomerase family member)
- AIFM1 (apoptosis inducing factor mitochondria associated 1)
- ALB (albumin)
- ALDOA (aldolase, fructose-bisphosphate A)
- ANXA2 (annexin A2)
- ANXA6 (annexin A6)
- APRT (adenine phosphoribosyltransferase)
- ARAF (A-Raf proto-oncogene, serine/threonine kinase)
- ASS1 (argininosuccinate synthase 1)
- CAB39L (calcium binding protein 39 like)
- CAPN5 (calpain 5)
- CKAP4 (cytoskeleton associated protein 4)
- CKB (creatine kinase B)
- CLIC1 (CLIC family member 1)
- COPA (coat protein complex I subunit alpha)
- CTSB (cathepsin B)
- CUTA (cutA divalent cation tolerance homolog)
- DDX47 (DEAD-box helicase 47)
- DES (desmin)
- EEF1G (eukaryotic translation elongation factor 1 gamma)
- EEF2 (eukaryotic translation elongation factor 2)
- EIF2A (eukaryotic translation initiation factor 2A)
- ELP6 (elongator acetyltransferase complex subunit 6)
- EXOC3 (exocyst complex component 3)
- FABP6 (fatty acid binding protein 6)
- FBXO32 (F-box protein 32)
- FCGBP (Fc gamma binding protein)
- FLNB (filamin B)
- FLNC (filamin C)
- GABARAP (GABA type A receptor-associated protein)
- GSTP1 (glutathione S-transferase pi 1)
- HNF4A (hepatocyte nuclear factor 4 alpha)
- HSD17B3 (hydroxysteroid 17-beta dehydrogenase 3)
- IGKC (immunoglobulin kappa constant)
- IL20RA (interleukin 20 receptor subunit alpha)
- LGALS4 (galectin 4)
- MAP2K6 (mitogen-activated protein kinase kinase 6)
- MLH1 (mutL homolog 1)
- MUC2 (mucin 2, oligomeric mucus/gel-forming)
- MYL6 (myosin light chain 6)
- NCF4 (neutrophil cytosolic factor 4)
- NDFIP2 (Nedd4 family interacting protein 2)
- NDRG1 (N-myc downstream regulated 1)
- NDUFS8 (NADH:ubiquinone oxidoreductase core subunit S8)
- NONO (non-POU domain containing octamer binding)
- NT5C3B (5'-nucleotidase, cytosolic IIIB)
- PARP12 (poly(ADP-ribose) polymerase family member 12)
- PARVA (parvin alpha)
- PLPP2 (phospholipid phosphatase 2)
- PMS2 (PMS1 homolog 2, mismatch repair system component)
- PTGDS (prostaglandin D2 synthase)
- PTP4A2 (protein tyrosine phosphatase 4A2)
- PTPRH (protein tyrosine phosphatase receptor type H)
- RAD23B (RAD23 nucleotide excision repair protein B)
- RAPGEFL1 (Rap guanine nucleotide exchange factor like 1)
- RPS16 (ribosomal protein S16)
- RPS2 (ribosomal protein S2)
- RPS5 (ribosomal protein S5)
- RRBP1 (ribosome binding protein 1)
- SEC61A1 (SEC61 translocon subunit alpha 1)
- SELENBP1 (selenium binding protein 1)
- SERPINF1 (serpin family F member 1)
- SLC25A23 (solute carrier family 25 member 23)
- SPTAN1 (spectrin alpha, non-erythrocytic 1)
- SQSTM1 (sequestosome 1)
- STAP2 (signal transducing adaptor family member 2)
- TAGLN (transgelin)
- TMSB4X (thymosin beta 4 X-linked)
- TPRG1L (tumor protein p63 regulated 1 like)
- TRIM23 (tripartite motif containing 23)
- TXN2 (thioredoxin 2)
- UBC (ubiquitin C)
- VAMP8 (vesicle associated membrane protein 8)
- VPS51 (VPS51 subunit of GARP complex)
- ZER1 (zyg-11 related cell cycle regulator)

Gene set: ABCC3
ATP-binding cassette, sub-family C (CFTR/MRP), member 3. The protein encoded by this gene is a member of the superfamily of ATP-binding cassette (ABC) transporters. ABC proteins transport various molecules across extra- and intra-cellular membranes. ABC genes are divided into seven distinct subfamilies (ABC1, MDR/TAP, MRP, ALD, OABP, GCN20, White). This protein is a member of the MRP subfamily which is involved in multi-drug resistance. The specific function of this protein has not yet been determined; however, this protein may play a role in the transport of biliary and intestinal excretion of organic anions. Alternatively spliced variants which encode different protein isoforms have been described; however, not all variants have been fully characterized. [provided by RefSeq, Jul 2008] (NCBI Entrez Gene Database, 8714)
Link: http://www.ncbi.nlm.nih.gov/gene/8714
